Organism: Homo sapiens
Source: DIANA-TarBase v9

Targets supported by HITS-CLIP (12):
ENSG00000285827 ENSG00000286001 PTBP3 JARID2 PDCD6 PELI1 PTPRO TRIM39-RPP21 TRIM39 HNRNPA2B1 NPTX1 KMT2A

Targets supported by HITS-CLIP, PAR-CLIP (2):
SETD2 ACVR2B

Targets supported by PAR-CLIP (272):
ABHD17B, ABI1, ACTB, ADGRA3, ADM, ADNP, AGPAT3, AKAP17A, AKT3, ANKRD40, ARF6, ARHGAP12, ARL5B, ARL6IP5, ARPC5, ATP13A3, ATXN2L, AUTS2, AZIN1, BACH1, BBX, BICD2, BRIX1, BRWD1, BRWD3,
BTG2, BUB3, C5orf24, CA3, CACUL1, CALM3, CBFB, CBL, CBX3, CCND2, CCNL1, CCNT2, CD164, CD2AP, CDC50A, CDC73, CDKN1B, CDV3, CEMIP2, CHD9, CLN3, CPEB4, CPSF6, CREBRF, CTNNB1,
DCK, DCP1A, DDHD2, DDIT4, DDX56, DDX6, DHX40, DLG5, DNAJB4, DR1, DRAM1, DUSP7, DYNLL2, DYRK1A, E2F7, EEA1, EIF3L, ELF1, ELK4, ESRRA, ETF1, ETFA, ETV3, EWSR1, EYA4,
F13A1, FAM135A, FAM241A, FBXW7, FEM1C, FGF2, FLI1, FOXG1, FRRS1, GSK3B, GTPBP2, HIVEP2, HNF4G, HNRNPK, HYCC2, IGF2BP3, IL6ST, IL7, ILF3, IRF2, ITGAE, JAG1, JMY, KAT6A, KDM5A,
KDM6A, KDM7A, KHSRP, KIF3A, KIF5B, KLHL15, KLHL28, KLHL5, KMT2E, KMT5B, KNTC1, KPNA6, L3MBTL3, LATS2, LCOR, LOC128125822, LPGAT1, LSM14A, MAFK, MAP3K20, MAPK1, MAPK6, MAPK8, MARCHF6, MARCHF7,
MCL1, MED31, MEX3C, MSL1, NAA16, NAA30, NBN, NDC1, NDUFAB1, NF1, NFYC, NOTCH2, NR3C1, NSD2, NUP153, NUP54, OGT, PABPC1, PACRGL, PALM2AKAP2, PCK2, PEG10, PFN1, PHF6, PICALM,
PLAG1, PLS3, POPDC1, POU2F1, PPIP5K2, PPM1A, PPM1B, PPP1R12B, PPP1R27, PRKDC, PRPF8, PRR12, PSMA4, PSMB5, PSMD11, PTDSS1, QKI, RAB11A, RAB1A, RAC1, RASA1, RBM18, RCOR1, RDX, REV3L,
RIC1, RICTOR, RIF1, RLF, RNF138, RNF181, RNF19A, RPA1, RPGR, RPS6KA3, RSBN1, RSF1, S1PR1, SACM1L, SAMD8, SEC23IP, SEPTIN8, SH3PXD2A, SHOC2, SKAP2, SLC15A4, SLC39A1, SLC39A9, SLC49A4, SLC7A11,
SLX4IP, SMIM15, SNW1, SNX14, SOS1, SOX7, SP3, SPOPL, SPPL3, SRGAP1, SRP54, SRSF1, ST3GAL2, STAT1, STK38, STK38L, STYX, SYNCRIP, SYNRG, SYPL1, TAB2, TAPBP, TBC1D4, TBL1XR1, TFRC,
THOC2, TLK1, TM9SF3, TMC2, TMEM181, TMEM245, TMPO, TNPO1, TNRC6B, TOP3A, TP53INP1, TPP2, TRAPPC8, TRIB1, TSN, TTBK2, TXNL1, UBAC2, UBE2D1, UBE2M, UBE3A, UBE3C, UBE4A, URB2, URGCP-MRPS24,
USP32, USP34, USP46, USP9X, VAPA, VEGFA, VEZF1, VMP1, VPS54, WDR26, WDR36, XPNPEP3, XPO1, ZBTB11, ZBTB20, ZCCHC14, ZFAND5, ZNF148, ZNF236, ZNF462, ZNF850, ZRANB2

microRNA: hsa-miR-548w
